Organism: Danio rerio
Source: Gene Ontology annotations
Aspect: biological process
Evidence codes: IBA biological aspect of ancestor; IEA electronic annotation; IMP mutant phenotype

Genes annotated directly (5):
- pygmb: involved in, IBA
- gaa (alpha glucosidase): involved in, IMP PMID:31917327; IBA
- pygb: involved in, IBA
- agla (amylo-alpha-1,6-glucosidase and 4-alpha-glucanotransferase a): involved in, IEA; IBA
- aglb (amylo-alpha-1,6-glucosidase and 4-alpha-glucanotransferase b): involved in, IEA

Further genes annotated to more specific terms (5):
atg3 wdr45 wdr45b stbd1 wipi2

GO term: glycogen catabolic process
The chemical reactions and pathways resulting in the breakdown of glycogen, a polydisperse, highly branched glucan composed of chains of D-glucose residues.
Identifier: GO:0005980
Synonyms: glycogen breakdown; glycogen catabolism; glycogen degradation; glycogenolysis
Parent terms: is a glycogen metabolic process; is a glucan catabolic process
Child terms with annotated genes: glycophagy (5)
